ICD10:Q9
Homo sapiens, DISEASES (Jensen lab), knowledge channel; confidence from 1 to 5

Genes annotated directly: confidence 4, UniProtKB-KW (33):
- ANOS1 (anosmin 1)
- CHD7 (chromodomain helicase DNA binding protein 7)
- CPE (carboxypeptidase E)
- DMXL2 (Dmx like 2)
- DUSP6 (dual specificity phosphatase 6)
- FEZF1 (FEZ family zinc finger 1)
- FGF17 (fibroblast growth factor 17)
- FGF8 (fibroblast growth factor 8)
- FGFR1 (fibroblast growth factor receptor 1)
- FLRT3 (fibronectin leucine rich transmembrane protein 3)
- FSHB (follicle stimulating hormone subunit beta)
- GNRH1 (gonadotropin releasing hormone 1)
- GNRHR (gonadotropin releasing hormone receptor)
- HS6ST1 (heparan sulfate 6-O-sulfotransferase 1)
- IL17RD (interleukin 17 receptor D)
- KISS1 (KiSS-1 metastasis suppressor)
- KISS1R (KISS1 receptor)
- LHB (luteinizing hormone subunit beta)
- NDNF (neuron derived neurotrophic factor)
- NHLH2 (nescient helix-loop-helix 2)
- NSMF (NMDA receptor synaptonuclear signaling and neuronal migration factor)
- PNPLA6 (patatin like domain 6, lysophospholipase)
- PRDM13 (PR/SET domain 13)
- PROK2 (prokineticin 2)
- PROKR2 (prokineticin receptor 2)
- RNF216 (ring finger protein 216)
- SEMA3A (semaphorin 3A)
- SMCHD1 (structural maintenance of chromosomes flexible hinge domain containing 1)
- SPRY4 (sprouty RTK signaling antagonist 4)
- TAC3 (tachykinin precursor 3)
- TACR3 (tachykinin receptor 3)
- TCF12 (transcription factor 12)
- WDR11 (WD repeat domain 11)

Genes annotated directly: confidence 5, MedlinePlus (26):
- AADAC (arylacetamide deacetylase)
- AANAT (aralkylamine N-acetyltransferase)
- ABAT (4-aminobutyrate aminotransferase)
- ABCA3 (ATP binding cassette subfamily A member 3)
- CBX2 (chromobox 2)
- CPLX1 (complexin 1)
- CTNND2 (catenin delta 2)
- DHH (desert hedgehog signaling molecule)
- DHX37 (DEAH-box helicase 37)
- DMRT1 (doublesex and mab-3 related transcription factor 1)
- FMR1 (fragile X messenger ribonucleoprotein 1)
- FTHL17 (ferritin heavy chain like 17)
- LETM1 (leucine zipper and EF-hand containing transmembrane protein 1)
- MAP3K1 (mitogen-activated protein kinase kinase kinase 1)
- MSX1 (msh homeobox 1)
- NR0B1 (nuclear receptor subfamily 0 group B member 1)
- NR5A1 (nuclear receptor subfamily 5 group A member 1)
- NSD2 (nuclear receptor binding SET domain protein 2)
- OCA2 (OCA2 melanosomal transmembrane protein)
- SHOX (SHOX homeobox)
- SOX3 (SRY-box transcription factor 3)
- SOX9 (SRY-box transcription factor 9)
- SRY (sex determining region Y)
- UBE3A (ubiquitin protein ligase E3A)
- WT1 (WT1 transcription factor)
- ZFPM2 (zinc finger protein, FOG family member 2)

Genes annotated directly: confidence 3, AmyCo (6):
- APOE (apolipoprotein E)
- APP (amyloid beta precursor protein)
- C1QA (complement C1q A chain)
- C1QB (complement C1q B chain)
- C1QC (complement C1q C chain)
- CST3 (cystatin C)
